Set: KLF2 REPRESSED
Species: Homo sapiens
Database: SignatureDB (Staudt laboratory)

Genes (109):
ABCB7, ABCG1, ACAT1, ASIC1, ACTN1, AEBP1, ALDH1A2, APRT, BAG2, BATF3, BCL7B, BLVRA, RGCC, RUBCNL, RUSF1, LDLRAD4, COA1, RBM48, CD1A, CD1B, CD1C, CD1E, CD40LG, CEP70, CHI3L2, CHPT1, CHST11, CLPB, CMAHP, CTNNAL1, DARS1, DBNDD2, DCTD, DECR2, DHCR7, DNTT, EFEMP1, EGR1, EPHX2, EXOSC4, FAH, TENT5C, FBXO9, FDFT1, FHL1, FLOT1, FXYD2, GART, GLRX2, GLUL, GMPS, GSTM3, GYG1, GYPC, HOMER1, HSPA4L, IFI16, IGF1R, IGLL1, INSIG1, IQGAP2, ITGA4, JUN, GSE1, LOC644285, MAGED4B, MAGEF1, MAPKAPK3, MCCC1, MOCS1, MSH5, MSH6, MYO1B, NCLN, NIT2, NKX3-1, NUP88, OSBPL2, P2RX5, PDGFC, PECAM1, PELO, PLAC8, PPAT, PRKCA, PRPS2, HACD1, PTPN3, PTPRO, RGPD5, RHOC, SCD, SHQ1, SIX6, SKP2, SPRED2, SREBF2, SWAP70, TAF1D, TCF7, TFDP2, TMCO6, TNFRSF21, TRAF3IP2, TRIM14, TSHR, UAP1, UBE2V1, VTI1B
